Gene set: TG(20:0/20:4(5Z,8Z,11Z,14Z)/20:4(8Z,11Z,14Z,17Z))
Species: Homo sapiens
Database: Harmonizome dataset HMDB Metabolites of Enzymes
Link: http://www.hmdb.ca/metabolites/HMDB45992
Set type: metabolite
Association: protein-metabolite associations by manual literature curation
Measurement: association by literature curation

Genes (34):
LIPF APOC3 DGAT2 PNLIP PNPLA3 CES1 PNLIPRP1 LIPA CD36 PLB1 APOA1 DGAT1 MOGAT2 LIPC LIPE MOGAT3 SLC27A1 APOA5 P4HB CPT1B APOA4 CPT1A CETP PNLIPRP2 CPT2
APOB APOE PNPLA4 MGLL MTTP LPL LIPG CEL MOGAT1
